# Pou2f1 (POU domain, class 2, transcription factor 1)

Organism: Mus musculus
Source: TransmiR v3, literature

Activated microRNAs (1):
- mmu-let-7g: PMID 22135361
